# ventral mesoderm

Organism: Danio rerio
Source: Alliance of Genome Resources curated wild-type expression
Aspect: zebrafish anatomy

Genes expressed here (359):
- map3k4 (mitogen-activated protein kinase kinase kinase 4): (Segmentation:14-19 somites, RNA in situ)
- lhx1a: (Segmentation:5-9 somites, RNA in situ); (Segmentation:10-13 somites, RNA in situ); 1 more
- spi1b: (Segmentation:1-4 somites, RNA in situ); (Segmentation:5-9 somites, RNA in situ); 2 more
- stk40: (Segmentation:10-13 somites, RNA in situ); (Segmentation:5-9 somites, RNA in situ); 2 more
- swap70b: (Segmentation:14-19 somites, RNA in situ) PMID:24177263; (Segmentation:14-19 somites, RNA in situ)
- erg: (Segmentation:5-9 somites, RNA in situ); (Segmentation:10-13 somites, RNA in situ); 2 more
- bmp2b: (Gastrula:Bud, RNA in situ); (Gastrula:Shield, RNA in situ); 8 more
- idh1 (isocitrate dehydrogenase (NADP(+)) 1): (Pharyngula:Prim-5, RNA in situ) PMID:25778530
- ypel1: (Segmentation:14-19 somites, RNA in situ)
- glulb (glutamate-ammonia ligase (glutamine synthase) b): (Segmentation:14-19 somites, RNA in situ)
- pdgfra: (Segmentation:1-4 somites, RNA in situ); (Segmentation:10-13 somites, RNA in situ); 2 more
- cdx4: (Segmentation:10-13 somites, RNA in situ); (Segmentation:5-9 somites, RNA in situ); 3 more
- fzd8a: (Segmentation:14-19 somites, RNA in situ)
- acsbg2: (Segmentation:14-19 somites, RNA in situ)
- nuak1a: (Segmentation:14-19 somites, RNA in situ) PMID:29283341
- afap1l1b: (Segmentation:14-19 somites, RNA in situ)
- itga5: (Segmentation:5-9 somites, RNA in situ); (Segmentation:10-13 somites, RNA in situ); 1 more
- stk10: (Segmentation:14-19 somites, RNA in situ)
- cdt1: (Segmentation:14-19 somites, RNA in situ) PMID:19307597; (Segmentation:26+ somites, RNA in situ) PMID:19307597
- drl (draculin): (Gastrula:Bud, RNA in situ); (Gastrula:75%-epiboly, RNA in situ) PMID:29449653; 13 more
- agfg1a: (Segmentation:14-19 somites, RNA in situ)
- gfi1aa: (Segmentation:5-9 somites, RNA in situ); (Segmentation:14-19 somites, RNA in situ); 2 more
- entpd1: (Segmentation:1-4 somites, RNA in situ); (Segmentation:5-9 somites, RNA in situ); 2 more
- mibp: (Segmentation:14-19 somites, RNA in situ)
- rarab: (Segmentation:5-9 somites, RNA in situ); (Segmentation:1-4 somites, RNA in situ); 2 more
- exoc6: (Segmentation:5-9 somites, RNA in situ); (Segmentation:14-19 somites, RNA in situ); 2 more
- arhgef2a: (Segmentation:14-19 somites, RNA in situ)
- mtmr8: (Segmentation:14-19 somites, RNA in situ) PMID:19325702; (Segmentation:14-19 somites, RNA in situ)
- cldng: (Segmentation:10-13 somites, RNA in situ); (Segmentation:14-19 somites, RNA in situ); 2 more
- gata6: (Segmentation:5-9 somites, RNA in situ); (Segmentation:10-13 somites, RNA in situ); 2 more
- mmd2a: (Pharyngula:Prim-5, RNA in situ) PMID:22814753
- ap2m1a: (Segmentation:14-19 somites, RNA in situ)
- im:7157867: (Segmentation:10-13 somites, RNA in situ); (Segmentation:1-4 somites, RNA in situ); 1 more
- aqp1a.1: (Segmentation:14-19 somites, RNA in situ)
- etv5a: (Segmentation:10-13 somites, RNA in situ); (Segmentation:5-9 somites, RNA in situ); 2 more
- vegfaa: (Pharyngula:Prim-5, RNA in situ) PMID:25347788
- morc3b: (Segmentation:5-9 somites, RNA in situ); (Segmentation:14-19 somites, RNA in situ); 2 more
- dnmt3bb.1: (Gastrula:90%-epiboly, RNA in situ); (Gastrula:75%-epiboly, RNA in situ); 5 more
- nrros: (Segmentation:14-19 somites, RNA in situ)
- ipo5: (Segmentation:14-19 somites, RNA in situ)
- tbc1d10aa: (Pharyngula:Prim-5, RNA in situ) PMID:34843939
- ppp1r13ba: (Segmentation:10-13 somites, RNA in situ); (Segmentation:5-9 somites, RNA in situ); 2 more
- si:ch73-364h19.1: (Segmentation:14-19 somites, RNA in situ); (Segmentation:5-9 somites, RNA in situ); 2 more
- tbx2a: (Segmentation:14-19 somites, RNA in situ)
- hmgb1a: (Pharyngula:Prim-5, RNA in situ)
- uros: (Segmentation:14-19 somites, RNA in situ)
- pax2a: (Segmentation:5-9 somites, RNA in situ) PMID:13679919
- septin9a: (Segmentation:10-13 somites, RNA in situ); (Segmentation:1-4 somites, RNA in situ); 2 more
- gpd1b: (Segmentation:14-19 somites, RNA in situ)
- hk1: (Segmentation:14-19 somites, RNA in situ); (Segmentation:5-9 somites, RNA in situ); 2 more
- slc3a2b: (Segmentation:14-19 somites, RNA in situ)
- micall2a: (Segmentation:1-4 somites, RNA in situ); (Segmentation:5-9 somites, RNA in situ); 2 more
- foxb1a: (Segmentation:14-19 somites, RNA in situ)
- rbpms2b: (Segmentation:10-13 somites, RNA in situ); (Segmentation:1-4 somites, RNA in situ); 2 more
- tbxtb: (Segmentation:5-9 somites, RNA in situ) PMID:18606146
- tbx6: (Gastrula:Bud, RNA in situ) PMID:23364330
- pfkfb4b: (Segmentation:14-19 somites, RNA in situ)
- fech: (Segmentation:14-19 somites, RNA in situ)
- zgc:66433: (Segmentation:1-4 somites, RNA in situ); (Segmentation:5-9 somites, RNA in situ); 2 more
- tcf12: (Segmentation:10-13 somites, RNA in situ); (Segmentation:1-4 somites, RNA in situ) PMID:31188878; 2 more
- calm2a: (Segmentation:14-19 somites, RNA in situ)
- raraa: (Segmentation:14-19 somites, RNA in situ)
- parp16: (Segmentation:14-19 somites, RNA in situ)
- ephb4a: (Segmentation:14-19 somites, RNA in situ)
- st3gal4: (Segmentation:14-19 somites, RNA in situ) PMID:25534026
- mgme1 (mitochondrial genome maintenance exonuclease 1): (Segmentation:14-19 somites, RNA in situ)
- si:ch211-170d8.2: (Segmentation:10-13 somites, RNA in situ); (Segmentation:5-9 somites, RNA in situ); 1 more
- jun: (Segmentation:14-19 somites, RNA in situ)
- elmo1: (Segmentation:14-19 somites, RNA in situ); (Segmentation:20-25 somites, RNA in situ); 1 more
- im:7163280: (Segmentation:14-19 somites, RNA in situ)
- bicra: (Segmentation:1-4 somites, RNA in situ); (Segmentation:14-19 somites, RNA in situ); 2 more
- prdx3: (Segmentation:14-19 somites, RNA in situ)
- im:7150531: (Segmentation:14-19 somites, RNA in situ)
- trim33: (Segmentation:14-19 somites, RNA in situ)
- im:7137497: (Segmentation:14-19 somites, RNA in situ)
- mki67 (marker of proliferation Ki-67): (Segmentation:14-19 somites, RNA in situ)
- fstl1a: (Pharyngula:Prim-5, RNA in situ); (Segmentation:14-19 somites, RNA in situ) PMID:16890217
- tnikb: (Segmentation:14-19 somites, RNA in situ)
- cela1.3: (Segmentation:20-25 somites, RNA in situ)
- atp1b3a: (Segmentation:14-19 somites, RNA in situ)
- pigq: (Segmentation:14-19 somites, RNA in situ)
- tpte: (Segmentation:10-13 somites, RNA in situ); (Segmentation:1-4 somites, RNA in situ); 1 more
- prelid3b (PRELI domain containing 3): (Segmentation:14-19 somites, RNA in situ)
- eve1 (even-skipped-like1): (Gastrula:75%-epiboly, RNA in situ) PMID:34768802; (Gastrula:75%-epiboly, RNA in situ) PMID:16439480; 8 more
- f2r: (Segmentation:10-13 somites, RNA in situ) PMID:21181945
- zbtb10 (zinc finger and BTB domain containing 10): (Segmentation:5-9 somites, RNA in situ); (Segmentation:10-13 somites, RNA in situ); 1 more
- runx1: (Segmentation:5-9 somites, RNA in situ) PMID:13679919
- esrra: (Segmentation:1-4 somites, RNA in situ); (Segmentation:10-13 somites, RNA in situ); 1 more
- sb:cb1091: (Segmentation:14-19 somites, RNA in situ)
- ecscr: (Segmentation:14-19 somites, RNA in situ)
- dhrs3b: (Segmentation:5-9 somites, RNA in situ); (Segmentation:1-4 somites, RNA in situ); 1 more
- serinc5: (Segmentation:14-19 somites, RNA in situ)
- myb: (Segmentation:14-19 somites, RNA in situ); (Segmentation:5-9 somites, RNA in situ); 2 more
- hey2: (Segmentation:1-4 somites, RNA in situ); (Segmentation:10-13 somites, RNA in situ); 2 more
- snx5: (Segmentation:14-19 somites, RNA in situ); (Segmentation:20-25 somites, RNA in situ); 1 more
- arrdc1a: (Segmentation:14-19 somites, RNA in situ)
- prickle2b: (Segmentation:1-4 somites, RNA in situ); (Segmentation:10-13 somites, RNA in situ); 1 more
- mafbb: (Segmentation:10-13 somites, RNA in situ); (Segmentation:5-9 somites, RNA in situ); 2 more
- anp32b: (Segmentation:14-19 somites, RNA in situ)
- hspa12b: (Segmentation:14-19 somites, RNA in situ) PMID:16968741; (Pharyngula:Prim-5, RNA in situ) PMID:16968741; 1 more
- elovl6: (Segmentation:14-19 somites, RNA in situ)
- ildr2b: (Segmentation:1-4 somites, RNA in situ); (Segmentation:14-19 somites, RNA in situ); 2 more
- clgn: (Segmentation:14-19 somites, RNA in situ)
- fli1: (Segmentation:10-13 somites, RNA in situ) PMID:13679919; (Segmentation:10-13 somites, RNA in situ); 6 more
- selenon: (Segmentation:1-4 somites, RNA in situ); (Segmentation:10-13 somites, RNA in situ); 2 more
- im:7136316: (Segmentation:14-19 somites, RNA in situ)
- kirrel1a: (Segmentation:14-19 somites, RNA in situ)
- wu:fb17b11: (Pharyngula:Prim-5, RNA in situ); (Segmentation:20-25 somites, RNA in situ)
- mlf1: (Segmentation:14-19 somites, RNA in situ)
- aqp8a.1: (Segmentation:14-19 somites, RNA in situ)
- alad: (Segmentation:14-19 somites, RNA in situ)
- cyp26a1: (Segmentation:1-4 somites, RNA in situ); (Segmentation:5-9 somites, RNA in situ); 1 more
- cltca: (Segmentation:14-19 somites, RNA in situ)
- jam2b: (Segmentation:10-13 somites, RNA in situ); (Segmentation:1-4 somites, RNA in situ); 2 more
- znfl2a: (Segmentation:14-19 somites, RNA in situ); (Segmentation:1-4 somites, RNA in situ); 2 more
- arl4aa: (Segmentation:14-19 somites, RNA in situ)
- cd151: (Segmentation:14-19 somites, RNA in situ)
- qkia: (Segmentation:1-4 somites, RNA in situ); (Segmentation:10-13 somites, RNA in situ); 1 more
- dnase1l4.1: (Segmentation:14-19 somites, RNA in situ)
- fgfr2: (Segmentation:14-19 somites, RNA in situ)
- rxrga: (Segmentation:14-19 somites, RNA in situ)
- cpox (coproporphyrinogen oxidase): (Segmentation:5-9 somites, RNA in situ); (Segmentation:14-19 somites, RNA in situ)
- vdac2 (voltage-dependent anion channel 2): (Segmentation:20-25 somites, RNA in situ); (Pharyngula:Prim-5, RNA in situ)
- gata2a: (Gastrula:90%-epiboly, RNA in situ) PMID:9118801; (Segmentation:5-9 somites, RNA in situ) PMID:9630750; 1 more
- snx11: (Segmentation:14-19 somites, RNA in situ)
- snx8a: (Segmentation:14-19 somites, RNA in situ)
- tfap2b: (Segmentation:14-19 somites, RNA in situ)
- fnbp1l: (Segmentation:14-19 somites, RNA in situ)
- ccnd1: (Segmentation:14-19 somites, RNA in situ)
- ucp2: (Segmentation:14-19 somites, RNA in situ)
- fhl1b (four and a half LIM domains 1b): (Segmentation:14-19 somites, RNA in situ)
- spata6: (Segmentation:14-19 somites, RNA in situ)
- im:6911889: (Segmentation:14-19 somites, RNA in situ)
- tfb2m: (Segmentation:1-4 somites, RNA in situ); (Segmentation:10-13 somites, RNA in situ); 1 more
- zgc:64051: (Segmentation:1-4 somites, RNA in situ); (Segmentation:10-13 somites, RNA in situ); 1 more
- cdkn1ca: (Segmentation:14-19 somites, RNA in situ)
- tmem88a: (Segmentation:14-19 somites, RNA in situ); (Segmentation:5-9 somites, RNA in situ); 2 more
- flt4: (Segmentation:14-19 somites, RNA in situ)
- capn1 (calpain 1): (Segmentation:14-19 somites, RNA in situ)
- clic2: (Segmentation:14-19 somites, RNA in situ)
- adora2aa (adenosine A2a receptor a): (Segmentation:14-19 somites, RNA in situ) PMID:19070682; (Segmentation:5-9 somites, RNA in situ) PMID:19070682
- arhgap28: (Segmentation:14-19 somites, RNA in situ)
- prickle1a: (Segmentation:10-13 somites, RNA in situ); (Segmentation:1-4 somites, RNA in situ); 1 more
- ccdc191 (coiled-coil domain containing 191): (Segmentation:1-4 somites, RNA in situ); (Segmentation:14-19 somites, RNA in situ); 2 more
- sb:cb215: (Segmentation:10-13 somites, RNA in situ); (Segmentation:5-9 somites, RNA in situ); 1 more
- cxcr4a: (Segmentation:14-19 somites, RNA in situ); (Segmentation:5-9 somites, RNA in situ); 2 more
- mtfr1: (Segmentation:14-19 somites, RNA in situ)
- ehd1b: (Segmentation:14-19 somites, RNA in situ)
- tiparp: (Segmentation:10-13 somites, RNA in situ); (Segmentation:14-19 somites, RNA in situ); 2 more
- rab13: (Segmentation:1-4 somites, RNA in situ); (Segmentation:5-9 somites, RNA in situ); 1 more
- lmo4b: (Segmentation:14-19 somites, RNA in situ)
- sp5l: (Segmentation:10-13 somites, RNA in situ); (Segmentation:14-19 somites, RNA in situ); 3 more
- cebpa: (Segmentation:14-19 somites, RNA in situ)
- gadd45ba: (Segmentation:10-13 somites, RNA in situ); (Segmentation:1-4 somites, RNA in situ); 1 more
- tbx20: (Segmentation:1-4 somites, RNA in situ); (Segmentation:10-13 somites, RNA in situ); 1 more
- nfe2: (Segmentation:14-19 somites, RNA in situ)
- cfap298: (Segmentation:1-4 somites, RNA in situ); (Segmentation:14-19 somites, RNA in situ); 2 more
- rbpms2a: (Segmentation:10-13 somites, RNA in situ); (Segmentation:5-9 somites, RNA in situ); 1 more
- sh3gl1b: (Segmentation:10-13 somites, RNA in situ); (Segmentation:14-19 somites, RNA in situ); 2 more
- fgfrl1a: (Segmentation:1-4 somites, RNA in situ); (Segmentation:10-13 somites, RNA in situ); 1 more
- ypel3: (Segmentation:5-9 somites, RNA in situ); (Segmentation:1-4 somites, RNA in situ); 2 more
- dhrs3a: (Segmentation:5-9 somites, RNA in situ); (Segmentation:10-13 somites, RNA in situ); 1 more
- phlda2: (Segmentation:14-19 somites, RNA in situ)
- fn1a: (Gastrula:Bud, RNA in situ); (Segmentation:5-9 somites, RNA in situ)
- slc4a1a (solute carrier family 4 member 1a (Diego blood group)): (Segmentation:14-19 somites, RNA in situ)
- si:ch211-197h24.9: (Segmentation:5-9 somites, RNA in situ); (Segmentation:14-19 somites, RNA in situ); 2 more
- gbx1: (Segmentation:5-9 somites, RNA in situ); (Segmentation:1-4 somites, RNA in situ); 1 more
- tdgf1: (Segmentation:1-4 somites, RNA in situ); (Segmentation:5-9 somites, RNA in situ); 2 more
- tent5c: (Segmentation:14-19 somites, RNA in situ)
- tgfbr2b: (Segmentation:14-19 somites, RNA in situ)
- ugp2b: (Segmentation:14-19 somites, RNA in situ)
- nt5c2l1: (Segmentation:14-19 somites, RNA in situ)
- cysltr1: (Segmentation:14-19 somites, RNA in situ)
- sall4: (Segmentation:14-19 somites, RNA in situ)
- calcrla: (Segmentation:14-19 somites, RNA in situ)
- zbtb2b: (Segmentation:14-19 somites, RNA in situ)
- hand2: (Segmentation:14-19 somites, RNA in situ); (Segmentation:1-4 somites, RNA in situ); 3 more
- calm1a: (Segmentation:14-19 somites, RNA in situ)
- gdf3: (Segmentation:5-9 somites, RNA in situ); (Segmentation:5-9 somites, RNA in situ) PMID:19005681; 2 more
- lama4: (Segmentation:14-19 somites, RNA in situ)
- si:ch211-106e7.2 (si:ch211-106e7.2): (Gastrula:90%-epiboly, RNA in situ); (Gastrula:Shield, RNA in situ); 8 more
- glcci1a: (Segmentation:10-13 somites, RNA in situ); (Segmentation:5-9 somites, RNA in situ); 2 more
- kdrl: (Segmentation:14-19 somites, RNA in situ); (Segmentation:14-19 somites, RNA in situ) PMID:13679919; 5 more
- clec14a: (Segmentation:14-19 somites, RNA in situ)
- etsrp: (Segmentation:20-25 somites, RNA in situ); (Segmentation:5-9 somites, RNA in situ); 1 more
- fscn1a: (Segmentation:14-19 somites, RNA in situ)
- stmn1a: (Segmentation:10-13 somites, RNA in situ); (Segmentation:5-9 somites, RNA in situ); 2 more
- hbae3: (Segmentation:14-19 somites, RNA in situ); (Segmentation:20-25 somites, RNA in situ)
- foxb1b: (Segmentation:14-19 somites, RNA in situ)
- ccdc24: (Segmentation:10-13 somites, RNA in situ); (Segmentation:1-4 somites, RNA in situ); 1 more
- ampd3b: (Segmentation:14-19 somites, RNA in situ)
- alas2: (Segmentation:14-19 somites, RNA in situ); (Segmentation:10-13 somites, RNA in situ); 2 more
- pde7a: (Segmentation:14-19 somites, RNA in situ)
- nap1l1 (nucleosome assembly protein 1-like 1): (Pharyngula:Prim-5, RNA in situ) PMID:31669493; (Segmentation:14-19 somites, RNA in situ)
- znf503: (Segmentation:10-13 somites, RNA in situ); (Segmentation:5-9 somites, RNA in situ); 1 more
- tfe3a: (Segmentation:14-19 somites, RNA in situ); (Segmentation:20-25 somites, RNA in situ) PMID:11543618; 1 more
- wu:fq18c07: (Pharyngula:Prim-5, RNA in situ); (Segmentation:20-25 somites, RNA in situ); 1 more
- hif1an: (Pharyngula:Prim-5, RNA in situ) PMID:25347788
- klf6a: (Segmentation:1-4 somites, RNA in situ); (Segmentation:5-9 somites, RNA in situ); 1 more
- snai2: (Segmentation:5-9 somites, RNA in situ); (Segmentation:14-19 somites, RNA in situ); 2 more
- kitb: (Gastrula:Bud, RNA in situ) PMID:16096802
- rassf1: (Segmentation:14-19 somites, RNA in situ)
- sb:eu525 (sb:eu525): (Segmentation:14-19 somites, RNA in situ)
- gata5: (Segmentation:1-4 somites, RNA in situ); (Segmentation:14-19 somites, RNA in situ); 3 more
- lin28ab: (Segmentation:14-19 somites, RNA in situ); (Segmentation:5-9 somites, RNA in situ); 2 more
- irx5a: (Segmentation:10-13 somites, RNA in situ); (Segmentation:1-4 somites, RNA in situ); 1 more
- znf710a (zinc finger protein 710a): (Segmentation:14-19 somites, RNA in situ); (Segmentation:10-13 somites, RNA in situ); 2 more
- hk2: (Segmentation:14-19 somites, RNA in situ)
- dusp5: (Segmentation:10-13 somites, RNA in situ); (Segmentation:5-9 somites, RNA in situ); 2 more
- gata1a: (Segmentation:5-9 somites, RNA in situ) PMID:18248235; (Segmentation:5-9 somites, RNA in situ); 6 more
- hsp90aa1.2: (Segmentation:14-19 somites, RNA in situ)
- hdr: (Segmentation:1-4 somites, RNA in situ); (Segmentation:14-19 somites, RNA in situ); 2 more
- arrb2b (arrestin, beta 2b): (Segmentation:5-9 somites, RNA in situ); (Segmentation:10-13 somites, RNA in situ); 2 more
- sb:cb412: (Gastrula:50%-epiboly, RNA in situ); (Gastrula:Shield, RNA in situ); 4 more
- st3gal3a: (Segmentation:14-19 somites, RNA in situ) PMID:25534026
- foxh1 (forkhead box H1): (Segmentation:14-19 somites, RNA in situ); (Segmentation:1-4 somites, RNA in situ); 2 more
- ppp1r14ab: (Segmentation:10-13 somites, RNA in situ); (Segmentation:5-9 somites, RNA in situ); 2 more
- atp1b1a: (Segmentation:5-9 somites, RNA in situ); (Segmentation:1-4 somites, RNA in situ); 1 more
- efemp2b: (Segmentation:10-13 somites, RNA in situ); (Segmentation:5-9 somites, RNA in situ); 1 more
- meis2b: (Segmentation:1-4 somites, RNA in situ); (Segmentation:14-19 somites, RNA in situ); 2 more
- akap12b: (Segmentation:1-4 somites, RNA in situ); (Segmentation:5-9 somites, RNA in situ); 2 more
- osr1: (Gastrula:75%-epiboly, RNA in situ); (Segmentation:10-13 somites, RNA in situ); 8 more
- fbln1 (fibulin 1): (Segmentation:14-19 somites, RNA in situ); (Segmentation:5-9 somites, RNA in situ); 1 more
- inka1b: (Segmentation:14-19 somites, RNA in situ); (Segmentation:1-4 somites, RNA in situ); 2 more
- cahz: (Segmentation:14-19 somites, RNA in situ)
- hnrnpk: (Pharyngula:Prim-5, RNA in situ)
- sb:cb170: (Segmentation:5-9 somites, RNA in situ); (Segmentation:14-19 somites, RNA in situ); 2 more
- tyms: (Segmentation:14-19 somites, RNA in situ)
- ncs1a: (Segmentation:1-4 somites, RNA in situ); (Segmentation:14-19 somites, RNA in situ); 2 more
- st3gal3b (ST3 beta-galactoside alpha-2,3-sialyltransferase 3b): (Segmentation:14-19 somites, RNA in situ) PMID:25534026
- ctsk: (Segmentation:14-19 somites, RNA in situ)
- dab2: (Segmentation:14-19 somites, RNA in situ)
- dera: (Segmentation:14-19 somites, RNA in situ)
- jmjd7: (Segmentation:14-19 somites, RNA in situ)
- impdh2 (inosine monophosphate dehydrogenase 2): (Segmentation:14-19 somites, RNA in situ)
- rwdd4: (Segmentation:14-19 somites, RNA in situ); (Segmentation:10-13 somites, RNA in situ); 2 more
- her15.1: (Segmentation:10-13 somites, RNA in situ); (Segmentation:5-9 somites, RNA in situ); 1 more
- si:dkey-52l18.4: (Segmentation:10-13 somites, RNA in situ); (Segmentation:1-4 somites, RNA in situ); 1 more
- atp2b1a (ATPase plasma membrane Ca2+ transporting 1a): (Segmentation:14-19 somites, RNA in situ)
- fam43a: (Segmentation:14-19 somites, RNA in situ)
- gclc: (Segmentation:14-19 somites, RNA in situ)
- slc11a2: (Segmentation:5-9 somites, RNA in situ); (Segmentation:14-19 somites, RNA in situ); 2 more
- skp2 (S-phase kinase-associated protein 2, E3 ubiquitin protein ligase): (Segmentation:14-19 somites, RNA in situ)
- lrfn2a (leucine rich repeat and fibronectin type III domain containing 2a): (Segmentation:10-13 somites, RNA in situ); (Segmentation:14-19 somites, RNA in situ); 2 more
- ved: (Gastrula:75%-epiboly, RNA in situ) PMID:21558420
- marveld2b: (Segmentation:14-19 somites, RNA in situ)
- prkaa1: (Segmentation:5-9 somites, RNA in situ); (Segmentation:1-4 somites, RNA in situ); 1 more
- sb:eu2419: (Segmentation:10-13 somites, RNA in situ); (Segmentation:1-4 somites, RNA in situ); 1 more
- bcas2: (Segmentation:14-19 somites, RNA in situ)
- cbsa: (Segmentation:14-19 somites, RNA in situ)
- sox7: (Segmentation:10-13 somites, RNA in situ); (Segmentation:5-9 somites, RNA in situ); 2 more
- ipo9: (Segmentation:14-19 somites, RNA in situ)
- si:dkey-13a21.4: (Segmentation:14-19 somites, RNA in situ)
- gadd45ga: (Segmentation:14-19 somites, RNA in situ)
- acss1: (Segmentation:14-19 somites, RNA in situ)
- rab42b: (Segmentation:14-19 somites, RNA in situ)
- coro1ca: (Segmentation:14-19 somites, RNA in situ)
- bmp6: (Segmentation:1-4 somites, RNA in situ); (Segmentation:10-13 somites, RNA in situ); 1 more
- smox: (Segmentation:14-19 somites, RNA in situ)
- lbx2: (Segmentation:1-4 somites, RNA in situ) PMID:25371059; (Gastrula:50%-epiboly, RNA in situ) PMID:25371059; 5 more
- ephb3b: (Segmentation:14-19 somites, RNA in situ)
- helb: (Segmentation:14-19 somites, RNA in situ)
- trim35-7: (Segmentation:14-19 somites, RNA in situ); (Segmentation:1-4 somites, RNA in situ); 2 more
- slc10a4: (Segmentation:14-19 somites, RNA in situ)
- itgb1b: (Segmentation:14-19 somites, RNA in situ)
- msna: (Segmentation:14-19 somites, RNA in situ)
- b3galt2: (Segmentation:14-19 somites, RNA in situ)
- tjp1a: (Segmentation:14-19 somites, RNA in situ)
- ptprma: (Segmentation:14-19 somites, RNA in situ)
- klf17: (Segmentation:1-4 somites, RNA in situ); (Segmentation:10-13 somites, RNA in situ); 3 more
- mdm2: (Segmentation:14-19 somites, RNA in situ)
- dmtn: (Segmentation:5-9 somites, RNA in situ); (Segmentation:20-25 somites, RNA in situ); 1 more
- sox2: (Pharyngula:Prim-5, RNA in situ); (Segmentation:14-19 somites, RNA in situ)
- myct1a: (Segmentation:14-19 somites, RNA in situ)
- crlf3: (Segmentation:14-19 somites, RNA in situ)
- gtpbp1: (Segmentation:14-19 somites, RNA in situ)
- slc12a2: (Segmentation:5-9 somites, RNA in situ); (Segmentation:10-13 somites, RNA in situ); 1 more
- lrrc15: (Segmentation:14-19 somites, RNA in situ)
- sb:eu768: (Segmentation:14-19 somites, RNA in situ)
- hspd1: (Segmentation:14-19 somites, RNA in situ)
- baiap2l2a: (Segmentation:14-19 somites, RNA in situ)
- nr6a1b: (Segmentation:1-4 somites, RNA in situ); (Segmentation:14-19 somites, RNA in situ); 2 more
- msh6: (Segmentation:14-19 somites, RNA in situ)
- sox11a: (Segmentation:10-13 somites, RNA in situ); (Segmentation:5-9 somites, RNA in situ); 1 more
- tal1: (Segmentation:10-13 somites, RNA in situ); (Segmentation:10-13 somites, RNA in situ) PMID:13679919; 5 more
- nherf1a: (Segmentation:1-4 somites, RNA in situ); (Segmentation:10-13 somites, RNA in situ); 2 more
- bmper: (Segmentation:14-19 somites, RNA in situ) PMID:16439480
- lmo2: (Segmentation:14-19 somites, RNA in situ) PMID:16024803; (Segmentation:1-4 somites, RNA in situ) PMID:15893977; 4 more
- sb:eu538: (Segmentation:14-19 somites, RNA in situ)
- bhik: (Gastrula:50%-epiboly, RNA in situ); (Gastrula:75%-epiboly, RNA in situ); 4 more
- pank1b: (Segmentation:14-19 somites, RNA in situ)
- nos1apa: (Segmentation:10-13 somites, RNA in situ); (Segmentation:1-4 somites, RNA in situ); 2 more
- umps: (Segmentation:14-19 somites, RNA in situ)
- nr2f1a: (Segmentation:5-9 somites, RNA in situ); (Segmentation:14-19 somites, RNA in situ); 2 more
- ftr82: (Segmentation:1-4 somites, RNA in situ); (Segmentation:5-9 somites, RNA in situ); 2 more
- tbx16l: (Gastrula:75%-epiboly, RNA in situ) PMID:16890162
- chmp5b: (Segmentation:14-19 somites, RNA in situ)
- fgfrl1b (fibroblast growth factor receptor like 1b): (Segmentation:14-19 somites, RNA in situ); (Segmentation:5-9 somites, RNA in situ); 2 more
- txnrd3: (Segmentation:14-19 somites, RNA in situ)
- si:ch211-222l21.1: (Segmentation:5-9 somites, RNA in situ)
- nrp2b: (Segmentation:10-13 somites, RNA in situ); (Segmentation:14-19 somites, RNA in situ); 2 more
- ell2: (Segmentation:14-19 somites, RNA in situ)
- sgk1: (Segmentation:14-19 somites, RNA in situ); (Segmentation:5-9 somites, RNA in situ); 2 more
- bcl2l10 (BCL2 like 10): (Segmentation:14-19 somites, RNA in situ)
- frrs1b: (Segmentation:14-19 somites, RNA in situ)
- nudt4a: (Segmentation:10-13 somites, RNA in situ); (Segmentation:5-9 somites, RNA in situ); 1 more
- esama: (Segmentation:1-4 somites, RNA in situ); (Segmentation:10-13 somites, RNA in situ); 2 more
- atic: (Segmentation:10-13 somites, RNA in situ); (Segmentation:5-9 somites, RNA in situ); 1 more
- sb:cb652: (Segmentation:14-19 somites, RNA in situ)
- mmd: (Pharyngula:Prim-5, RNA in situ) PMID:22814753
- rcor2: (Segmentation:5-9 somites, RNA in situ); (Segmentation:1-4 somites, RNA in situ); 1 more
- lmo4la: (Pharyngula:Prim-5, RNA in situ) PMID:14516683
- ikzf1: (Segmentation:14-19 somites, RNA in situ)
- sbno2b: (Gastrula:90%-epiboly, RNA in situ) PMID:20503374; (Gastrula:Bud, RNA in situ) PMID:20503374
- pik3c2b (phosphatidylinositol-4-phosphate 3-kinase, catalytic subunit type 2 beta): (Segmentation:14-19 somites, RNA in situ)
- midn: (Segmentation:5-9 somites, RNA in situ); (Segmentation:10-13 somites, RNA in situ); 2 more
- mcmbp: (Segmentation:14-19 somites, RNA in situ)
- cnn3a (calponin 3, acidic a): (Segmentation:1-4 somites, RNA in situ); (Segmentation:5-9 somites, RNA in situ); 2 more
- homeza: (Segmentation:5-9 somites, RNA in situ); (Segmentation:10-13 somites, RNA in situ); 1 more
- dlg3: (Segmentation:14-19 somites, RNA in situ)
- fbln2: (Segmentation:14-19 somites, RNA in situ)
- zfp36l1b: (Segmentation:10-13 somites, RNA in situ); (Segmentation:5-9 somites, RNA in situ); 2 more
- ap3b1a: (Segmentation:14-19 somites, RNA in situ)
- tbc1d10ab (TBC1 domain family, member 10Ab): (Pharyngula:Prim-5, RNA in situ) PMID:34843939
- phyhiplb (phytanoyl-CoA 2-hydroxylase interacting protein-like b): (Segmentation:14-19 somites, RNA in situ)
- rap1b: (Segmentation:14-19 somites, RNA in situ)
- nr2f6b: (Segmentation:10-13 somites, RNA in situ); (Segmentation:1-4 somites, RNA in situ); 1 more
- hmbsb: (Segmentation:14-19 somites, RNA in situ)
- ccnf: (Segmentation:10-13 somites, RNA in situ); (Segmentation:14-19 somites, RNA in situ); 2 more
- gdf6a: (Segmentation:14-19 somites, RNA in situ)
- heg1: (Segmentation:14-19 somites, RNA in situ)
- bcl2l1: (Segmentation:14-19 somites, RNA in situ)
- colec12 (collectin subfamily member 12): (Segmentation:1-4 somites, RNA in situ); (Segmentation:14-19 somites, RNA in situ); 2 more
- cetn4: (Segmentation:14-19 somites, RNA in situ); (Segmentation:1-4 somites, RNA in situ); 2 more
- cldn5b: (Segmentation:14-19 somites, RNA in situ)
- nrip1b: (Segmentation:14-19 somites, RNA in situ)
- gmnn (geminin DNA replication inhibitor): (Pharyngula:Prim-5, RNA in situ) PMID:19307597; (Segmentation:14-19 somites, RNA in situ) PMID:19307597
- ets1: (Gastrula:Germ-ring, RNA in situ); (Gastrula:Bud, RNA in situ); 8 more
- ldlrap1a: (Segmentation:10-13 somites, RNA in situ); (Segmentation:5-9 somites, RNA in situ); 1 more
- hoxc6a: (Segmentation:14-19 somites, RNA in situ)
- prdx2: (Segmentation:14-19 somites, RNA in situ); (Segmentation:20-25 somites, RNA in situ)
- hbae1.1: (Segmentation:14-19 somites, RNA in situ); (Segmentation:20-25 somites, RNA in situ)
- adgrl4: (Segmentation:14-19 somites, RNA in situ)
- piezo1 (piezo type mechanosensitive ion channel component 1 (Er blood group)): (Segmentation:14-19 somites, RNA in situ)
- pcyt2: (Segmentation:5-9 somites, RNA in situ); (Segmentation:1-4 somites, RNA in situ); 2 more
- tie1: (Segmentation:14-19 somites, RNA in situ)
- dip2ca: (Segmentation:20-25 somites, RNA in situ); (Pharyngula:Prim-5, RNA in situ)
- sb:cb101: (Pharyngula:Prim-5, RNA in situ); (Segmentation:20-25 somites, RNA in situ); 1 more
- wnt8a: (Gastrula:50%-epiboly, RNA in situ) PMID:25371059; (Segmentation:1-4 somites, RNA in situ) PMID:25371059; 5 more
- bmp4: (Gastrula:90%-epiboly, RNA in situ) PMID:15623803; (Gastrula:90%-epiboly, RNA in situ) PMID:10457007
- zswim5: (Segmentation:1-4 somites, RNA in situ); (Segmentation:10-13 somites, RNA in situ); 1 more
- crip2: (Segmentation:14-19 somites, RNA in situ)
- tfr1a: (Segmentation:5-9 somites, RNA in situ) PMID:15563524
- yif1a: (Segmentation:14-19 somites, RNA in situ)
- sox3: (Gastrula:Bud, RNA in situ)
- abce1: (Segmentation:14-19 somites, RNA in situ)
- rasgef1ba: (Segmentation:14-19 somites, RNA in situ) PMID:17239665
- slc4a2b: (Segmentation:14-19 somites, RNA in situ)
- yrk (Yes-related kinase): (Segmentation:5-9 somites, RNA in situ); (Segmentation:10-13 somites, RNA in situ); 2 more

Further genes annotated to more specific terms (1):
blf

Identifier: ZFA:0000083
Parent terms: is a mesoderm
Child terms with annotated genes: ventral lateral mesoderm (5)
